Gene list: GOMF_17_BETA_HYDROXYSTEROID_DEHYDROGENASE_NADPLUS_ACTIVITY
Species: Homo sapiens
Database: MSigDB 2026.2.Hs, GO molecular function
Description: 17-beta-hydroxysteroid dehydrogenase (NAD+) activity
Exact source: GO:0044594

Members (10):
AKR1C1, AKR1C2, AKR1C3, AKR1C4, DHRS9, HSD17B1, HSD17B10, HSD17B2, HSD17B6, HSD17B8
